# high-affinity tryptophan transmembrane transporter activity

Organism: Saccharomyces cerevisiae S288C
Source: Gene Ontology annotations
Aspect: molecular function
Evidence codes: IMP mutant phenotype

Catalysis of the high-affinity transfer of L-tryptophan from one side of a membrane to the other. Tryptophan is 2-amino-3-(1H-indol-3-yl)propanoic acid. In high-affinity transport the transporter is able to bind the solute even if it is only present at very low concentrations.

Genes annotated directly (1):
- TAT2 (aromatic amino acid transmembrane transporter TAT2): enables, IMP (part of tryptophan transport; occurs in eisosome) PMID:35031272; IMP PMID:7523855

Identifier: GO:0005300
Parent terms: is a L-tryptophan transmembrane transporter activity
